# MTHFD1L

Organism: Homo sapiens
Source: miEAA, NPInter mature

microRNAs (17):
hsa-miR-1181, hsa-miR-1207-3p, hsa-miR-1323, hsa-miR-330-3p, hsa-miR-346, hsa-miR-367-3p, hsa-miR-4273, hsa-miR-4279, hsa-miR-516b-3p, hsa-miR-548a-3p, hsa-miR-548e-3p, hsa-miR-548f-3p, hsa-miR-548g-3p, hsa-miR-548o-3p, hsa-miR-615-3p, hsa-miR-876-3p, hsa-miR-887-3p
